# decreased common lymphocyte progenitor cell number

Organism: Mus musculus
Source: Mouse Genome Informatics, Mammalian Phenotype annotations of single-gene genotypes

reduced number of a progenitor cell committed to the lymphoid lineage

Genes whose perturbation gives this phenotype (6):
- Lmbr1l (limb region 1 like): Lmbr1l<em1Btlr>/Lmbr1l<em1Btlr> PMID:31073040
- Ociad1 (OCIA domain containing 1): Ociad1<tm1.1Msin>/Ociad1<tm1.1Msin> PMID:30952670
- Pdia6 (protein disulfide isomerase associated 6): Pdia6<em1Btlr>/Pdia6<m1Btlr> PMID:31985756
- Satb1 (special AT-rich sequence binding protein 1): Satb1<em1Zfa>/Satb1<em1Zfa> PMID:28319097
- Snrnp40 (small nuclear ribonucleoprotein 40 (U5)): Snrnp40<em1Btlr>/Snrnp40<swp> PMID:31427773
- Zfp292 (zinc finger protein 292): Zfp292<em1Zfa>/Zfp292<em1Zfa> PMID:28319097

Identifier: MP:0013893
Synonyms: decreased CLP number; decreased common lymphoid progenitor cell number; reduced CLP number; reduced common lymphoid progenitor cell number
Parent terms: is a abnormal common lymphocyte progenitor cell morphology
